# PLXNB3 human tf ARCHS4 coexpression

Organism: Homo sapiens
Source: Enrichr library ARCHS4 TFs Coexp
Set type: genes whose expression correlates most with the named gene across public RNA-seq samples
Resource: http://amp.pharm.mssm.edu/archs4

Genes (299):
ABR, AC255361.1, ACAP3, ADAM11, ADCYAP1R1, ADD1, ADGRB1, ADGRB2, ADGRL1, ADORA1, AGAP3, AK5, ANKRD24, APBB1, APLP1, APOD, APP, ARHGAP23, ARHGEF17, ARHGEF25, ARHGEF4, ARNT2, ASPHD1, ASPNAT, ATN1,
ATP1A2, ATP1A3, ATP1B2, ATP6V0E2, B3GAT1, B4GALNT4, BAALC, BACE1, BCAN, BCAS1, BCL2L2, BOK, BRSK1, BSN, BTBD2, CA11, CABP1, CADM3, CADM4, CALM3, CAMKK2, CAMTA2, CARNS1, CASKIN1, CASKIN2,
CDC42BPB, CDC42EP1, CDK18, CELSR2, CEND1, CENPB, CEP170B, CERCAM, CERS1, CHADL, CIC, CLIP2, CLIP3, CLSTN1, CLSTN3, CNDP1, CNP, CNTNAP1, CNTNAP4, CORO2B, CPLX1, CPLX2, CRTC1, CRYAB, CSPG5,
CSRP1, CTIF, CTNND2, CTSF, DAAM2, DAB2IP, DBNDD2, DCTN1, DDR1, DKK3, DLG4, DNAJB2, DNM1, EFHD1, EPN2, ERMN, EVI5L, FA2H, FAIM2, FAM131B, FAM163B, FAM168A, FAM219A, FGF1, FMNL2,
GABBR1, GABRD, GAS2L1, GAS7, GDF1, GDI1, GFAP, GIT1, GJC2, GLUL, GNAO1, GPC1, GPR37, GPR37L1, GPRC5B, GRIN1, GRIN2C, GRINA, HAPLN2, HCN2, HDAC11, HIP1R, HIPK2, IGSF8, INF2,
INTS1, IQSEC2, IQSEC3, ITPK1, ITPKB, JPH3, KAT2A, KCNIP3, KCNJ10, KCNJ9, KCNQ2, KCNT1, KIF1A, KIF5A, KIFC2, KLC2, KNDC1, LCNL1, LGI3, LGI4, LHPP, LLGL1, LMTK1, LMTK3, LRIG1,
LRP4, LTBP3, LYNX1, LZTS2, MAG, MAP1A, MAP3K10, MAP4, MAP6D1, MAPK4, MAPK8IP1, MAPK8IP2, MAPK8IP3, MBP, MCF2L, MEGF8, MINK1, MMD2, MOBP, MOG, MPRIP, MT3, MTCL2, MTSS2, MTURN,
MYRF, NACC2, NCDN, NCOR2, NCS1, NDRG2, NDRG4, NDST1, NFASC, NFIC, NFIX, NGEF, NLGN2, NPDC1, NPTXR, NRBP2, NRXN2, NTSR2, NUMA1, NXPH3, OBSL1, OLIG1, OLIG2, OPALIN, PACS2,
PACSIN1, PAQR4, PAQR6, PCDHGC3, PDZD4, PHLDB1, PHYHIP, PIP5K1C, PKD1, PKP4, PLEKHB1, PLEKHH1, PLP1, PLXNB1, PMP2, PPFIA4, PPP2R2C, PRKAR1B, PRR18, PRRC2A, PRUNE2, PSD, PSD2, PTGDS, PTPN23,
QDPR, RAB11FIP3, RALGDS, RAP1GAP, RAPGEF3, RAPGEF5, RGS11, RP5-1187M17.10, RTKN, S100B, SBF1, SCAF1, SCAMP5, SCD5, SCRIB, SDC3, SEC14L5, SEMA3B, SEPTIN4, SEPTIN5, SEPTIN8, SGSM2, SH3GLB2, SIN3B, SLAIN1,
SLC12A5, SLC17A7, SLC22A17, SLC25A23, SLC6A17, SLC6A7, SNCB, SNPH, SORT1, SOX10, SOX8, SPARCL1, SPATA20, SPTAN1, SPTBN2, SPTBN4, SRCIN1, STMN3, SYN1, SYNGR1, TAOK2, TBC1D9B, TEF, THRA, TMEM132A,
TMEM151A, TMEM235, TMEM278, TMEM59L, TMEM94, TNK2, TNPO2, TNR, TNS2, TOM1L2, TP53INP2, TPPP, TRIM9, TSC22D4, TTBK1, TTYH2, TUBB4A, UNC5A, VWA1, VXN, WBP2, ZBTB47, ZC3H7B, ZCCHC24
